# MRS2

Organism: Homo sapiens
Source: Harmonizome dataset Pathway Commons Protein-Protein Interactions
Set type: interacting protein
Association: protein-protein associations from low-throughput or high-throughput protein-protein interaction data
Measurement: association by data aggregation

MRS2 magnesium transporter.  (NCBI Entrez Gene Database, 57380)

Genes (16):
- SPATS2 (spermatogenesis associated serine rich 2)
- SMU1 (SMU1 DNA replication regulator and spliceosomal factor)
- HNF4A (hepatocyte nuclear factor 4 alpha)
- TMED2 (transmembrane p24 trafficking protein 2)
- TMED9 (transmembrane p24 trafficking protein 9)
- MRPL42 (mitochondrial ribosomal protein L42)
- TMED10 (transmembrane p24 trafficking protein 10)
- TAF1 (TATA-box binding protein associated factor 1)
- CHCHD1 (coiled-coil-helix-coiled-coil-helix domain containing 1)
- UBC (ubiquitin C)
- MPG (N-methylpurine DNA glycosylase)
- IK (IK cytokine)
- NRF1 (nuclear respiratory factor 1)
- TMED4 (transmembrane p24 trafficking protein 4)
- GPATCH4 (G-patch domain containing 4 (gene/pseudogene))
- SSBP1 (single stranded DNA binding protein 1)

Link: http://www.ncbi.nlm.nih.gov/gene/57380
